Gene set: HPAC-pancreas
Species: Homo sapiens
Database: Enrichr library Achilles fitness
Set type: genes whose shRNA knockdown changes the fitness of a cancer cell line more than in other lines
Resource: http://www.broadinstitute.org/achilles

Fitness increased (78):
- IFNA14 (interferon alpha 14)
- MRPL37 (mitochondrial ribosomal protein L37)
- SOX5 (SRY-box transcription factor 5)
- CLSTN2 (calsyntenin 2)
- BMP6 (bone morphogenetic protein 6)
- HNRNPK (heterogeneous nuclear ribonucleoprotein K)
- MARCO (macrophage receptor with collagenous structure)
- RETSAT (retinol saturase)
- ZNF420 (zinc finger protein 420)
- GUK1 (guanylate kinase 1)
- RARS2 (arginyl-tRNA synthetase 2, mitochondrial)
- ADPRHL1 (ADP-ribosylhydrolase like 1)
- SRRT (serrate, RNA effector molecule)
- IFNA21 (interferon alpha 21)
- PRSS30P (serine protease 30, pseudogene)
- KAT2A (lysine acetyltransferase 2A)
- MRPL38 (mitochondrial ribosomal protein L38)
- KAT2B (lysine acetyltransferase 2B)
- TTLL1 (TTL family tubulin polyglutamylase complex subunit L1)
- MS4A8 (membrane spanning 4-domains A8)
- ZNF658B (zinc finger protein 658B (pseudogene))
- SUB1 (SUB1 regulator of transcription)
- CDH3 (cadherin 3)
- IFNA4 (interferon alpha 4)
- CENPF (centromere protein F)
- IFNA7 (interferon alpha 7)
- VTA1 (vesicle trafficking 1)
- DMAC2L (distal membrane arm assembly component 2 like)
- ANAPC2 (anaphase promoting complex subunit 2)
- GPN3 (GPN-loop GTPase 3)
- PTP4A2 (protein tyrosine phosphatase 4A2)
- BMP7 (bone morphogenetic protein 7)
- TDRD9 (tudor domain containing 9)
- PTEN (phosphatase and tensin homolog)
- TAS2R42 (taste 2 receptor member 42)
- PCDH15 (protocadherin related 15)
- PPP2R2A (protein phosphatase 2 regulatory subunit Balpha)
- NUDT7 (nudix hydrolase 7)
- PHF5A (PHD finger protein 5A)
- P2RY10 (P2Y receptor family member 10)
- PIP5KL1 (phosphatidylinositol-4-phosphate 5-kinase like 1)
- PARP6 (poly(ADP-ribose) polymerase family member 6)
- CYP2R1 (cytochrome P450 family 2 subfamily R member 1)
- ZNF208 (zinc finger protein 208)
- TFAP4 (transcription factor AP-4)
- STIL (STIL centriolar assembly protein)
- TFRC (transferrin receptor)
- MMP13 (matrix metallopeptidase 13)
- AZIN1 (antizyme inhibitor 1)
- ECH1 (enoyl-CoA hydratase 1)
- IFNA10 (interferon alpha 10)
- FCGR2A (Fc gamma receptor IIa)
- LILRP2 (leukocyte immunoglobulin-like receptor pseudogene 2)
- SUZ12 (SUZ12 polycomb repressive complex 2 subunit)
- PNP (purine nucleoside phosphorylase)
- PLXNA3 (plexin A3)
- GALNT18 (polypeptide N-acetylgalactosaminyltransferase 18)
- PLCZ1 (phospholipase C zeta 1)
- NDUFA10 (NADH:ubiquinone oxidoreductase subunit A10)
- STAT5A (signal transducer and activator of transcription 5A)
- CAMK4 (calcium/calmodulin dependent protein kinase IV)
- MAD1L1 (mitotic arrest deficient 1 like 1)
- CNNM4 (cyclin and CBS domain divalent metal cation transport mediator 4)
- ATP5PB (ATP synthase peripheral stalk-membrane subunit b)
- AASDHPPT (aminoadipate-semialdehyde dehydrogenase-phosphopantetheinyl transferase)
- ACVR1 (activin A receptor type 1)
- ZNF566 (zinc finger protein 566)
- UBR5 (ubiquitin protein ligase E3 component n-recognin 5)
- ZNF658 (zinc finger protein 658)
- LSR (lipolysis stimulated lipoprotein receptor)
- IFNA8 (interferon alpha 8)
- PRDM1 (PR/SET domain 1)
- CBFA2T3 (CBFA2/RUNX1 partner transcriptional co-repressor 3)
- GMPR (guanosine monophosphate reductase)
- H4C16 (H4 histone 16)
- LAMP1 (lysosome associated membrane protein 1)
- PNLIPRP1 (pancreatic lipase related protein 1)
- ETV6 (ETS variant transcription factor 6)

Fitness decreased (64):
ABCB11, ACO1, ADH1B, APOBEC3G, ARPC1B, ATXN10, BUB1B, CAD, CALML5, CLDN14, CLDN8, CLNS1A, CRYBB2, CTNNB1, CTU1, DCTN4, DHX37, DIO2, EIF4A1, EIF5A, EIF5AL1, FASN, FCGR2B, FER, FUBP1,
GPS1, GRHL2, HTT, ICAM4, KAT5, KRAS, MKX, MTCH2, MYL12A, MYL12B, NUP58, NUTF2, OXSM, PLCB3, POP5, PRRG4, PSMA4, PSMA7, PSMB5, PSMB6, PTGS2, RAB17, RHEB, RPP40, RPS10,
RPS10-NUDT3, SCAP, SCD, SLC25A22, SNRPC, SPOCK3, TAF11, TBL3, TEAD1, TNK2, TUBB4B, UBC, UBE2I, YWHAZ
